microRNA set: phosphoribosylglycinamide formyltransferase activity (GO:0004644)
Species: Homo sapiens
Database: miEAA, GO Annotations indirect mature

microRNAs (7):
hsa-miR-18a-3p hsa-miR-320a-3p hsa-miR-342-3p hsa-miR-484 hsa-miR-615-3p hsa-miR-744-5p hsa-miR-769-5p
